# combined immunodeficiency, X-linked

Organism: Homo sapiens
Source: GenCC gene-disease validity submissions

Genes (1):
- SASH3 (SAM and SH3 domain containing 3): definitive (x-linked, ClinGen) PMID:16227612 PMID:24309898

Identifier: MONDO:0010730
